Organism: Mus musculus (genes given as human orthologs)
Source: ChEA3, literature ChIP-seq library
Content: genes bound by the factor in one published ChIP-seq study

Putative targets (722):
ABCF3, ABT1, ACBD4, ACHE, ACTR1A, ACTRT3, ADAMTS4, ADD3, ADHFE1, AEBP2, AGER, AGPAT1, AGPAT2, AGPAT3, AGRP, AIP, AKAP3, ALDOA, ALKBH4, ALOXE3, AMMECR1L, AMOTL2, ANAPC5, ANG, ANKRD24,
ANKRD34A, ANO8, ANP32A, AP2B1, APBA3, APBB3, APOA2, APOF, ARCN1, ARF5, ARFIP2, ARID1A, ARL6IP5, ARMC9, ARPC5, ARPC5L, ARRDC3, ARSA, ARVCF, ASCC1, ASPSCR1, ATF5, ATG2A, ATG9A, ATP5F1D,
ATP5IF1, ATP5PB, ATP6V0A1, ATP6V1G2, ATXN2L, ATXN7L3, AUP1, AURKB, B3GALT4, B4GALT2, BAHCC1, BAZ2A, BBC3, BBX, BCL2L11, BCL6, BCL9L, BCORL1, BDNF, BIRC2, BMI1, BMPR2, BNIP3, BPNT1, BRD2,
BRMS1, BSCL2, BTK, BTN1A1, BUD23, CACNB1, CAGE1, CALR, CAPNS1, CAPRIN1, CAPZB, CARS2, CASP9, CAST, CATSPER2, CBARP, CBX4, CCDC106, CCND3, CCR10, CD68, CD74, CD80, CDKL3, CDKN1A,
CDKN2C, CEBPB, CEP135, CEP76, CERS2, CERT1, CFL1, CHAF1A, CHCHD1, CHD2, CHD4, CHMP2A, CIC, CILK1, CISD1, CITED2, CKS1B, CLDN6, CLDND2, CLEC11A, CLEC16A, CLK4, CNGA4, CNN2, CNOT6L,
CNOT7, CNTNAP1, COASY, COL4A1, COL4A2, COMMD5, COQ10A, COQ8A, COQ8B, CORO7, CPEB2, CPEB4, CPNE3, CPSF1, CPT1A, CPT1B, CRACR2B, CSPP1, CSRNP1, CTDSP1, CTNND1, CTRL, CUL7, CWC25, CYB5R3,
DAB2IP, DALRD3, DBP, DDIT3, DDX19B, DDX5, DEDD2, DFFA, DGCR2, DGKA, DHODH, DHPS, DLAT, DLG4, DNAJA3, DNAJB14, DNAJC12, DNAJC2, DNAJC4, DNAJC7, DNAJC9, DNASE1L1, DOT1L, DPH2, DQX1,
DTYMK, DUSP12, DUSP13B, DVL2, EBF1, EBF3, ECE2, EEF1D, EEF2, EEF2K, EFNA1, EHBP1L1, EHD1, EIF3E, ELOVL6, ENO3, ENTR1, EPRS1, ERRFI1, ESCO2, EXOC3L1, FABP4, FANCE, FANCM, FASTK,
FBXL22, FBXO24, FBXW2, FBXW7, FDFT1, FIBP, FKBP5, FKBP8, FKBPL, FLOT1, FOXG1, FOXO3, FSD2, FUS, G6PC3, GABARAP, GAK, GALE, GAMT, GANAB, GANC, GAPDH, GAPVD1, GCAT, GCLC,
GDF9, GEMIN2, GET3, GHR, GINS1, GIT2, GNAS, GNG3, GPAA1, GPANK1, GPR108, GPR137, GPR180, GPR84, GPSM3, GRIK5, GRN, GSN, GTF2A1, GTPBP1, H1-1, H1-3, H1-5, H1-6, H2AC11,
H2AC21, H2AC4, H2AC8, H2AJ, H2BC11, H2BC12, H2BC13, H2BC6, H2BC7, H2BC8, H2BC9, H2BP2, H3C1, H3C10, H3C11, H3C2, H3C4, H3C8, H4C1, H4C12, H4C2, H4C4, H4C6, H4C8, H4C9,
HCFC1R1, HCN3, HES1, HES7, HEXIM1, HEXIM2, HIVEP1, HIVEP2, HMGCR, HNRNPA2B1, HNRNPA3, HNRNPDL, HNRNPK, HNRNPL, HOMER1, HOXA1, HOXA2, HOXA6, HOXA7, HRAS, HSD17B1, HSD17B8, HSF2BP, HSPB6, HSPB8,
HTRA2, IARS2, IER2, IFNA13, IKBKG, IL23A, IL4I1, IMP4, IMPDH1, INCENP, ING1, INSIG2, INTS2, INTS5, IPMK, IQCE, IRF2, IRX5, ITPKC, JOSD1, JUNB, KAT2B, KAZALD1, KCNAB3, KDM2A,
KDM6B, KIF5A, KIFC2, KLF13, KLF9, KLHL10, KRIT1, L3MBTL3, LARGE1, LARGE2, LARP4, LASP1, LETM2, LFNG, LGALS8, LIG4, LIPE, LMO4, LNX2, LPXN, LRRC24, LRRC28, LRRC56, LRRC58, LRRC8D,
LSM14B, LTBP3, LZTS2, MADCAM1, MAMDC4, MAP1LC3B, MAP2K7, MAP3K12, MAPK14, MAT2B, MAZ, MBD3, MBD6, MCRS1, MDC1, MDM4, MEF2D, MEIS1, MEIS2, METAP2, METRN, MGAT1, MIA2, MICOS13, MIDN,
MIEF2, MKNK2, MLLT10, MLX, MMP14, MOK, MORF4L2, MPG, MPHOSPH8, MPHOSPH9, MPST, MPZ, MRAP, MRPL36, MRPL53, MRPL54, MRPS21, MTHFR, MTMR2, MTOR, MTUS1, MUS81, MYADM, MYC, MYL6,
MYL6B, MYNN, MYT1, NAB2, NABP2, NACC1, NADK, NCOR1, NDE1, NDUFA13, NDUFB10, NEDD4L, NEMF, NFATC1, NFATC4, NFE2L1, NFIC, NFIL3, NKIRAS2, NME3, NOP56, NPHP1, NR1D1, NR2F1, NR2F2,
NR3C1, NRBP1, NSD3, NUDT15, NUP160, NUP43, NUP62, NUTM1, OCEL1, ORMDL3, P2RX3, PAPSS1, PARK7, PARN, PARP6, PASK, PBX2, PCGF2, PCNX3, PDE6D, PDE6G, PDLIM2, PEDS1, PER1, PEX14,
PEX16, PFKFB3, PHF12, PHF20L1, PHF21A, PHF23, PHOSPHO2, PIDD1, PIGL, PIGQ, PIM1, PIP4P1, PITPNM1, PITX3, PKD2L2, PKM, PKN1, PLA2G12A, PLA2G4B, PLAGL2, PLEC, PLEKHA3, PLEKHA4, PLEKHG2, PLEKHH3,
PLEKHJ1, PLIN1, PLIN4, PLTP, PLXDC1, PLXNA3, PNPLA2, POLR1A, POLR3A, POLR3E, PPIL1, PPP1R14B, PPP1R9B, PRAM1, PRKACA, PRMT1, PRMT7, PROX2, PRPF38B, PRR12, PRR14, PRRX1, PSAT1, PSD, PSMB1,
PSMB3, PSMC2, PTCH1, PTGR3, PTMA, PTPN6, PUS7, RAB11B, RAB23, RAB3A, RAB41, RAB43, RABEPK, RABGGTB, RAD51B, RAD9A, RARA, RBBP9, RBM25, RBM3, RBM39, RBM7, RBPJ, RHBDF1, RHBDL1,
RHOF, RINT1, RIOK2, RMI1, RMND1, RNASE4, RNASEH2A, RND2, RND3, RNF151, RNF26, RNF34, RNF41, RNF5, RNH1, RPL13A, RPL18, RPL23A, RPL35, RPL35A, RPL36, RPL3L, RPL8, RPS11, RPS18,
RPS2, RPS4X, RPS6KA5, RPSA, RRAS, RRS1, RS1, RUVBL2, S100A1, S100A5, S1PR4, SAMD10, SAMD4A, SARS1, SBNO2, SCAF1, SCO1, SCRN3, SEC16A, SEC23A, SEC23IP, SEC61A1, SERF1A, SET, SETD1B,
SGMS1, SH3GLB2, SH3PXD2A, SHC1, SHISA5, SIN3A, SIPA1L1, SIRT4, SLC11A2, SLC12A6, SLC25A22, SLC26A8, SLC31A2, SLC35C1, SLC35G3, SLC37A4, SLC5A5, SLIT2, SLX4, SMAD6, SMARCD2, SMARCD3, SMTNL1, SNX21, SORBS1,
SOS1, SPAG8, SPATA18, SPG7, SPHK2, SPRY2, SPSB2, SPSB3, SREK1, SRGAP2, SRPRA, SSC4D, STAG2, STAP2, STAT5A, STK4, STX16, SUPT7L, SURF1, SURF2, SYVN1, TAF12, TAF1D, TAFAZZIN, TARDBP,
TATDN1, TBP, TBX1, TCAM1P, TCF3, TCF4, TDRD1, TEKT2, TGIF1, THAP11, THOC6, TKFC, TKT, TLCD1, TLE1, TLE3, TMED2, TMEM107, TMEM134, TMEM151A, TMEM38A, TMEM79, TMEM80, TMEM82, TMTC4,
TMUB1, TNFRSF12A, TNFSF13, TNNC1, TNS2, TOB2, TOR1AIP1, TOR1AIP2, TRAPPC3, TRAPPC6B, TRIM41, TRIM47, TRIM7, TRIM8, TRIP10, TRMT1, TSEN34, TSHZ1, TSKU, TSPAN10, TSPO, TSPYL2, TSSK1A, TTC14, TTC23,
TUBB6, TWNK, TXNDC9, TXNRD1, TXNRD2, TYMP, TYW1, UBAP2L, UBB, UBC, UBE2G1, UBE2G2, UBN1, UBTF, UBXN6, UIMC1, UNC45B, USF1, USP19, USP21, VARS2, VEGFA, VIM, VPREB1, WARS1,
WBP1, WIZ, WNK1, WRAP53, XBP1, XRCC3, YWHAZ, ZBTB3, ZBTB7B, ZBTB7C, ZC3H10, ZC3H12A, ZCCHC14, ZCWPW1, ZEB2, ZFP36, ZFP36L1, ZFTRAF1, ZKSCAN5, ZNF710, ZNHIT2, ZNRD2

Experiment (factor, PMID, method, cell type, species): TBP 23326641 CHIPSEQ C3H10T12 MOUSE
